ZNF672 human tf ARCHS4 coexpression
Homo sapiens, Enrichr library ARCHS4 TFs Coexp

Set type: genes whose expression correlates most with the named gene across public RNA-seq samples
Resource: http://amp.pharm.mssm.edu/archs4

Genes (299):
FLII, DHX34, PPM1M, UNC93B1, TRMT2A, OGFR, DOHH, PLEKHO1, MAP2K2, RPS6KA1, DEF6, ABCD1, CTDNEP1, PIM3, OGDH, XXBAC-BPG246D15.9, TMC6, MYO9B, CCDC85B, VPS18, GRN, BCL3, GRINA, GLI4, MFNG,
PNPLA6, PLEKHM2, TCIRG1, WASH2P, ZNF710, CYBA, TNIP2, NFATC1, USF2, REPIN1, SIPA1, ARHGAP4, POLRMT, PCBP1, ARHGEF2, COQ8A, GNB2, MBOAT7, TFEB, ARHGAP45, ME3, PRR5, DOK3, HLA-DRB1, SHISA5,
GYS1, PKN1, AC107982.4, SBNO2, HES6, MED25, NRROS, AP1B1, RALY, HLA-B, UPF1, SHARPIN, PPP6R1, CDC34, ANAPC2, ZNF316, IRF7, PML, FLOT2, MAN2B1, AP5Z1, NOP53, EHD1, SCAMP2, ABHD16B,
SNX8, BORCS6, RGS14, GTF2IP14, IKBKG, GRK2, WDTC1, MAP3K11, CHMP4B, TMEM259, LAPTM5, STK40, GNAI2, UNC13D, DENND1C, TNFRSF1B, NUCB1, RBM14, SLC75A1, GRK6, TSC22D4, DUS3L, CLASRP, CYBC1, TICAM1,
ZBTB22, TRPV2, IRF5, CYTH1, SART1, STXBP2, ARHGDIA, TOM1, ACADVL, HLX, TRABD, ARAF, YJU2, NELFB, WDR81, TYMP, RAPGEF1, CSK, CTSZ, FHL3, STK11, GYPC, TSPAN33, PFKL, CPTP,
PRR14, MAPKAPK2, FBXW5, ICAM3, PGS1, EDC4, KLF16, MED15, EGLN2, PTP4A3, REXO1, BIN1, GPX1, FAM53B, MAF1, SLC2A4RG, SCAP, PPP6R2, DAPK3, UBALD2, TNFRSF14, FZR1, MAPKAPK3, MOGS, DGKZ,
ARF5, ZBTB7B, VPS37C, ZNF865, SCAF1, RELB, ARL6IP4, FPGS, NFKB2, ARRB2, DNM2, ARSA, TAFAZZIN, TAGLN2, APH1A, URM1, ZNF768, FHOD1, RUSF1, PRKCD, SKIC2, GRB2, COPE, ELL, TYK2,
CHTF8, DNASE1L1, CH17-262O2.2, MED16, CIZ1, TMEM129, CHST13, HSF1, EIF3G, MFN2, MKNK2, CTDSP1, SLC38A5, RNF220, WDR18, ARAP1, TWF2, STAT5A, VPS51, AP5B1, RELA, AVP, PPP4C, RAB5C, GAA,
LGALS9, SHKBP1, FAM78A, MIGA2, TGFB1, RNPEPL1, SMARCB1, PLEKHO2, PTPN6, CNPPD1, MIB2, PPP1R9B, HLA-A, LRP10, STK25, SLC39A3, MGAT1, LIMD2, RAVER1, CYC1, CLCN7, E2F4, VASP, BAK1, NR1H2,
SYVN1, LMF2, R3HDM4, CCDC97, MACROD1, ANXA11, B4GALT7, ZNF524, NAPA, FAAP100, NCF1C, MOB2, ORAI1, ZNF787, HDAC10, CNPY3, ATP13A1, SPI1, SYNGR2, MYO1G, ESRRA, TLE5, EHBP1L1, OAZ1, TMUB1,
SH3BP1, DENND4B, GPSM3, IDH2, CLUH, NAPRT, ST6GALNAC4, GAK, NFE2, FERMT3, RAB35, ZC3H3, CEBPB, SEPTIN9, CDC37, WAS, RAD23A, NINJ1, ZYX, PARP10, RHOT2, RNF123, USP19, TNIP1, GPAT4,
STUB1, HGS, RILP, TMEM250, SDF4, PSMB10, SH3BP5L, GMIP, KIAA2013, RAC2, DCAF15, ARMH1, ACO2, SZRD1, EFHD2, ELK1, ARHGAP30, FASTK, EML3, KEAP1, GSDMD, CORO7, XAB2, RBM42
